PFOCR Pathway Figure Associations 2024
Organism: Homo sapiens
Source: Harmonizome
Sets of genes/proteins extracted from pathway figures in research publications using optical character recognition, updated for 2024

CDH6, KEAP1, MAF, RBX1, RXRA (PMC10669195__F1; Unleashing the Potential of Nrf2: A Novel Therapeutic Target for Pulmonary Vascular Remodeling (Pathway Figure Optical Character Recognition, ))
AKT1, ARID1A, ERBB2, PIK3CA, PIK3R1, PTEN (PMC10452661__F1; PI3K/AKT/mTOR pathway-related gene alterations involved in the pathogenesis of Endometriosis and Endometriosis-Associated Ovarian Cancer (Pathway Figure Optical Character Recognition, ))
DBH, GATA3, HAND2, PHOX2A, PHOX2B, TH (PMC2653092__F5; Basic Helix-Loop-Helix Factor Hand2 Regulates Autonomic Nervous System Development (Pathway Figure Optical Character Recognition, ))
CTCF, IGF2 (PMC2215060__F1a; WE GATHER TOGETHER: INSULATORS AND GENOME ORGANIZATION (Pathway Figure Optical Character Recognition, ))
JAK1, JAK2, STAT1 (PMC3118552__F7; Activation of the Stress Protein Response Inhibits the STAT1 Signaling Pathway and iNOS function in Alveolar Macrophages: Role of Hsp90 and Hsp70 (Pathway Figure Optical Character Recognition, ))
COCH (PMC1262766__F1; The kynuric pathway of melatonin metabolism (Pathway Figure Optical Character Recognition, ))
CHMP2B, MTOR, VCP (PMC3243049__F3; The autophagy pathway is affected at different steps in the various types of dementias (Pathway Figure Optical Character Recognition, ))
E2F1, SRC (PMC15973__F7; c-Src and PDGFR are connected functionally to each other and provide links to cell-cycle regulators in Gq-coupled 5-HT2B receptor mitogenic signaling (Pathway Figure Optical Character Recognition, ))
APC, CTNNB1, LRP5, LRP6, TGFBR2 (PMC11177995__F8; Schematic diagram for the mechanism underlying the apoVs-mediated rescue of the impaired OVX MSCs biological function and their capacity to improve osteoporosis (Pathway Figure Optical Character Recognition, ))
EBF1, EBF2, GALE, STS (PMC10780960__F3; Comparative analysis of differentially methylated regions and differentially expressed genes in the metabolism pathways related to sink-source regulation (Pathway Figure Optical Character Recognition, ))
GADD45A, MECP2, TIMP2, TRIM24 (PMC10216337__F6; Schematic representing the suspected roles of and molecular pathways involving MeCP2 in prostate-cancer progression (Pathway Figure Optical Character Recognition, ))
DDC, MYD88, STAM, TEP1, TRAF2, TUB (PMC2042021__F6; Contrasting Infection Strategies in Generalist and Specialist Wasp Parasitoids of Drosophila melanogaster (Pathway Figure Optical Character Recognition, ))
APC, FES, PTS (PMC2690004__F3; Metabolic reconstruction of H (Pathway Figure Optical Character Recognition, ))
LYN, MRGPRX2, ORAI1, ORAI2, SRC (PMC10854933__F2; An illustration of the theoretical modes of action of the MRGPRX2 signaling pathway inhibitors (Pathway Figure Optical Character Recognition, ))
FADD, TRADD, TRAF2, TRAF5 (PMC1766919__F1; Signalling footprints of the TNF/TNF-R superfamily (Pathway Figure Optical Character Recognition, ))
MOS, RUNX1, SRC (PMC11275360__F5; Function and Mechanism of Long Noncoding RNAs in Adipogenic Differentiation (Pathway Figure Optical Character Recognition, ))
ENAM, NAMPT, NMNAT1, SIRT1, TF (PMC2886162__F5; SIRT1-dependent Regulation of Chromatin and Transcription: Linking NAD+ Metabolism and Signaling to the Control of Cellular Functions (Pathway Figure Optical Character Recognition, ))
BAD, BID, FADD, TRADD, TRAF2 (PMC2427358__F8; Summary of GRTH impact in apoptotic pathways in germ cells (Pathway Figure Optical Character Recognition, ))
MT-CO1, GC, RHOA, SRC (PMC3227781__F2; Genomic and nongenomic vascular effects of estrogen (Pathway Figure Optical Character Recognition, ))
CD44, CTNNB1, SMO, TF (PMC10986082__F1; Targeting TFs in CSC from multiple perspectives Axa0Directly blocking the combination of TFs and DNA: mainly through epigenetic mechanisms (Pathway Figure Optical Character Recognition, ))
HMGB1, SOCS3, STAT3, TNF (PMC2213208__F1; Activation of the vagus nerve leads to the release of acetylcholine (Ach) that binds to Alpha-7 nicotinic receptors (A7 nAChR) on cytokine producing cells (Pathway Figure Optical Character Recognition, ))
KLHL27, MTR, MVD, MVK (PMC10311769__F2; Revealing of a novel double bond reductase related to perilla ketone biosynthesis in Perilla frutescens (Pathway Figure Optical Character Recognition, ))
DUSP1, EZH2, FOSL2 (PMC10413047__F3; CASC9 and lncRNA UCA1 in drug resistance in NSCLC (Pathway Figure Optical Character Recognition, ))
BMP4, EMX2, FGF8, FOXG1, SPRY1 (PMC149906__F5; A model to explain the effects of varying Fgf8 dosage on cell survival (Pathway Figure Optical Character Recognition, ))
CGN, DAP, GGN, UCN (PMC2538516__F1; Biosynthetic relationships between amino acids, as defined by their biosyntheses and their relationships with the glycolytic pathway and the citric acid cycle (Pathway Figure Optical Character Recognition, ))
CCND1, CDK4, CDK6, GRB2 (PMC2668926__F1; EGFR Signaling Pathway (Pathway Figure Optical Character Recognition, ))
DPH1, DPH2, DPH3, DPH5 (PMC2562939__F1; The diphthamide modification on elongation factor-2 renders mammalian cells resistant to ricin (Pathway Figure Optical Character Recognition, ))
CCL18, CCL2, SDC2, TNF (PMC10419312__F2; Macrophages in CTD-ILD (Pathway Figure Optical Character Recognition, ))
HES1, HES5, NUMB, RBPJ (PMC3116140__F2; The core pathway of Notch signaling (Pathway Figure Optical Character Recognition, ))
CRTC2, GNAQ, SDS (PMC10522995__F1; CREB-Regulated Transcriptional Coactivator 2 Proteome Landscape is Modulated by SREBF1 (Pathway Figure Optical Character Recognition, ))
